Organism: Drosophila melanogaster
Source: FlyEnrichr library GO Biological Process GeneRIF Predicted zscore
Set type: genes predicted for the term from their co-expression with genes already linked to it

Genes (70):
YL-1, HP4, csul, Su(H), mof, kuk, Utx, neur, Cdc6, wls, Kdm4A, Septin5, HDAC1, Doc3, gro, Prp19, atms, Nrt, Bub3, danr, smo, Dref, borr, lwr, dome,
M1BP, fzy, ZIPIC, Doc1, HmgD, sala, Su(var)3-9, Hmr, Dcp-1, Grip75, mtTFB2, FLASH, holn1, Su(var)205, Panx, asl, lolal, Sumo, JMJD6, MRG15, asun, tgo, B52, spo, Snr1,
Gen, pea, Kap-alpha3, dan, ptc, Kebab, Trf2, fu, pbl, trbl, His2Av, mago, Ref1, Nlp, hpo, pnut, Aps, aph-1, Ced-12, sna

Gene set: gastrulation (GO:0007369)
